Gene list: PMC5120243 F4
Species: Homo sapiens
Database: Enrichr library PFOCR Pathways 2023
Study: PMC5120243
Set type: genes read from a pathway figure of a published paper
Resource: https://pfocr.wikipathways.org/

Genes (9):
APC, AXIN2, SOX2, CTNNB1, MYC, TAFAZZIN, CDH1, GSK3B, AXIN1
